Organism: Mus musculus
Source: Gene Ontology annotations
Aspect: biological process
Evidence codes: IBA biological aspect of ancestor; IDA direct assay; IEA electronic annotation; IGI genetic interaction; IMP mutant phenotype; ISO sequence orthology; ISS sequence or structural similarity

Genes annotated directly (18):
- Jchain (immunoglobulin joining chain): involved in, IEA; ISO
- Tbc1d8b (TBC1 domain family, member 8B): involved in, ISS; IBA; IEA; ISO
- Kirrel1 (kirre like nephrin family adhesion molecule 1): involved in, IEA; ISO
- Aqp1 (aquaporin 1): acts upstream of or within, IMP PMID:15283758
- Sulf2 (sulfatase 2): involved in, IGI with Sulf1 PMID:21719793; IEA
- Adgrf5 (adhesion G protein-coupled receptor F5): acts upstream of or within, IGI with Adgrf4 PMID:28806758
- Mcam (melanoma cell adhesion molecule): involved in, IEA
- Xpnpep3 (X-prolyl aminopeptidase 3, mitochondrial): acts upstream of or within, ISO
- Cd34 (CD34 antigen): involved in, ISS; IEA
- Rhpn1 (rhophilin, Rho GTPase binding protein 1): acts upstream of or within, IGI with Rhpn2 PMID:25071083; IMP PMID:25071083 | involved in, IEA
- Rhpn2 (rhophilin, Rho GTPase binding protein 2): acts upstream of or within, IGI with Rhpn1 PMID:25071083 | involved in, IEA
- Ednra (endothelin receptor type A): involved in, IDA PMID:31402170; ISO
- Tmem63c (transmembrane protein 63c): involved in, ISS; ISO
- Umod (uromodulin): acts upstream of or within, IMP PMID:15522986
- Adgrf4 (adhesion G protein-coupled receptor F4): acts upstream of or within, IGI with Adgrf5 PMID:28806758
- Myo1e (myosin IE): involved in, IMP PMID:19005011
- Edn1 (endothelin 1): involved in, IDA PMID:31402170
- Sulf1 (sulfatase 1): involved in, IGI with Sulf2 PMID:21719793; IEA

GO term: glomerular filtration
The process in which plasma is filtered through the glomerular membrane which consists of capillary endothelial cells, the basement membrane, and epithelial cells. The glomerular filtrate is the same as plasma except it has no significant amount of protein.
Identifier: GO:0003094
Parent terms: is a renal filtration
